microRNA set: otic vesicle formation (GO:0030916)
Species: Rattus norvegicus
Database: miEAA, GO Annotations indirect mature

microRNAs (1):
- rno-miR-101a-3p
